Organism: Mus musculus
Source: Enrichr library JASPAR PWM Mouse 2025
Set type: genes with a predicted binding motif of a transcription factor near the promoter
Resource: https://jaspar.elixir.no/

Genes (2499):
Ece1, Map7, Htr1a, H2ac4, Mtfr1, SERPINB1, Abcg8, Gpam, Atoh7, Ptk6, Casp3, Cd38, Or51f1, Tfap2d, Exoc2, OR7G3, Foxl1, Nusap1, Or5k3, Nmnat2, Tmem183a, Ptgs1, Pcdhga11, Slc7a11, OPN1MW3,
Spata17, Mageb16, Pnpo, Ccni, Nopchap1, Nvl, Cmtm8, Tnfrsf11b, Nup98, Ralgps2, Or2t1, Tjap1, Ppargc1a, KHDC1L, Scoc, Rnasel, ZNF558, Degs1, Rnf223, Slc13a4, Zbtb17, Ankrd44, Dock11, Cetn3, Rtn2,
Ppm1f, Pbdc1, Cdkal1, SLFN11, Veph1, Or10z1, KIAA0586, Slc22a16, KIR2DL4, Mpg, Fbxw9, Saa4, Prpf18, Zfp42, Ccdc62, PRR23B, Pdcl3, TAAR8, Kcnj15, Rptor, OR5P2, Ptcra, Slc9b1, Dstn, Gabrg1,
Depdc1a, Cav2, Cd79a, Crat, Lrif1, Kdm5b, Cenpk, Bbs2, Atp6v1f, Nsmce1, Rnmt, Asz1, F2rl2, Pcnt, Serpina7, Rhobtb1, Slc12a8, Tmem14a, Prr14, Atp6v0d1, Tgm4, Aebp2, Poc5, Psmc3, Klrb1,
Cand2, Dnase2a, Fam169a, Tac2, Cog4, Ddx4, Pigu, Grn, Msrb2, Lrig3, Pappa, Khdrbs2, Erap1, Ptpru, Tspan13, Il7r, Hilpda, Hnrnpf, Ocel1, Cnnm4, Ifnar2, Akr1d1, Cep78, Il1rapl2, SFTPA2,
H4C15, Cacnb2, Cby1, Rtl8c, OR5H15, Olfm3, Sema6d, Or56a4, Ttc5, Magohb, Il1rl1, Fjx1, Gmip, Ddx39a, P2ry13, OR2T8, Mcc, Nedd1, OR4C16, Eya3, Cd96, Ppp3r2, Gsdma, Rsbn1l, Dhdh,
Slc33a2, Evi2b, Arl14, Lpar4, Zc2hc1a, Snrnp27, Cyp4b1, Or4c15, Pigc, Zbtb7a, DEFB136, Cdc7, Scn3a, Cnot10, Rps19bp1, Phtf1, Lrrc25, Or2y1, Poglut1, Liph, Ing3, Aasdhppt, Vsir, Vps33b, Adm2,
Epgn, Aspscr1, Acp6, Gdap1l1, Thrap3, Rbm41, Ccdc201, DEFB132, Ang, Bmp3, Asb12, Pik3cg, Dmrta1, Mynn, Pcbd1, Tmem61, Lrit2, Trim5, Champ1, Or52e5, Crispld1, Teddm1a, Magea10, Tmt1a, Or5c1,
Ccdc42, Tmem238l, Naaa, Tlr4, Glod4, Rpusd2, Lyrm2, Anks4b, Fcmr, Tmem140, Lrit3, Gabarapl1, Srbd1, Myct1, OR5M1, Tcf7l2, Wdsub1, Bin2, Flt4, Spmip6, Vwa5a, Rnf122, Plod3, Mmp13, Slc51b,
Adra1b, Gucy2f, Ola1, Kbtbd8, Fam216b, Ripk1, Rpf2, Gimap1, Rbms2, Cd300c, Vps72, Psmb2, Fkbp6, OR51V1, Srsf10, Capza1, Or4k15, Fyn, Ppp2r1b, Rilpl2, Actbl2, Tc2n, Selenbp1, Or56b2, Or56b1,
Slc35b2, Scin, Gpkow, Rev3l, Ugcg, Sfmbt2, Tmprss11d, Tmem156, Nipsnap3a, Zzz3, Lgals3, Tktl2, Gcg, Trem2, Ap3m2, KRTAP13-3, Cfap263, Zbtb33, Hnmt, Agr2, Kdm1a, Nodal, Dmac2, Smim26, Slc1a7,
SPINK9, Snca, Pcdhb16, ZNF383, Acad8, Gusb, Mrps10, Lman1, Dkk1, Zfp239, Sycp3, Stxbp4, Triml2, Spcs3, Clcn7, Pgbd5, Efcab14, Tmem212, ZNF34, Fundc2, Metrn, Rdh8, Rasgrf2, Trnt1, LPA,
Ppp1r15b, Cep295, Ebf2, Klhdc8b, Smpdl3a, Zbtb12, Nlrp10, Anxa10, Cd209a, Ftmt, P2ry12, Milr1, Tmem207, Cenpl, Anapc5, Mrpl32, Ramac, Trpc7, Smn1, Mpz, CYP3A5, Nupr1, Snapc4, Cdh17, Mob1b,
Ccr3, Dclre1b, Ripply2, Fabp9, C1qtnf5, Atg16l1, Lysmd3, PRAMEF7, Rnf212b, Leprot, Tia1, Rad23a, Suclg1, Potefam1, Idi2, Pus10, Ccdc97, Grm1, Fhl2, Rhbdf2, Rps23, Otor, Trim13, Slc12a6, SPDYE21,
Erich5, Srp72, Frmd4a, Srp19, Postn, Frmpd2, Xirp1, OR2AP1, Or2at4, Mthfd2, OR5F1, Dtwd1, Or2w1, Stk4, Ifi211, Myb, Lama4, Ugt2a1, Cul5, Larp4, Swt1, Foxi3, Msn, Tmem236, Gprasp1,
Ube2d3, Capza2, Coq5, SLCO1A2, Vrk1, Lsm4, Or8i2, Lzts1, Cbx1, Cela3a, Srpx2, Adam20, Mterf2, Clec9a, Zdhhc20, Cxxc1, Lrwd1, Mlc1, Angptl3, Arg2, Or2ag2, Colec11, Fam3b, Dcakd, Or52a5,
Gtf3c3, Rab3gap1, Lipc, Card6, Tmem128, Tmprss15, Slc38a11, Hspb1, SPATA31F1, Rnaseh1, Abca12, Gbp2, Actc1, Gpatch3, Smim43, Adss2, Wdr43, Spata19, Foxo4, Slc35a5, Mapkap1, Arhgap28, FAM9B, Rmnd5b, Rnf24,
Cd80, Aste1, Iqcf6, Hmgcs1, Tent2, Cenpw, Wdr70, Rsrp1, H2al3, Or2d2, Tprg1, Slc39a3, Muc20, Zfp36, Usp44, Plcg2, Nyap2, Ssbp1, Omg, Bcl2l2, Myh14, Dhx36, Rlf, D630045J12Rik, Arpc3,
Pcdhb9, Rerg, Or4b1, Nxpe2, Sprr3, Rbm8a, Cwc22, Sco1, Zfp146, Srms, Dcaf8, Gper1, Ascl3, ZNF780A, Calu, Mmp3, Nlrp4e, Tsg101, Nme7, Elapor2, Exosc4, Prpf19, Vwa3a, Zfp128, Snd1,
Rubcnl, Spmip8, Tmprss11a, Xiap, OR5A2, C4a, Nol8, Rtp4, Cd4, Shoc1, Exosc9, LILRB5, Elk4, Slc2a5, Pnkd, DEFB118, Gtf3c6, Fars2, Cdk2ap1, Sucla2, Pcdha5, Zfp541, ZNF429, Acaca, Tmem161a,
Cstpp1, Rptn, Ckap2, Mov10l1, Vamp4, Rgs20, Mrgprx1, Cdc5l, Ctsc, SGO2, Uprt, Pcdhgb5, Pnpla3, Eya1, Stx18, Hemk2, Cd59a, Nsun3, Lap3, Brix1, FPGT-TNNI3K, Lats2, Mtor, Rimbp2, OR2AJ1,
Cbr1, MIURF, Endod1, Klk6, Prkci, Pcdhb7, Tgoln2, Vtn, Pcdhb5, Acad10, TNFRSF10D, Chmp1b, Stx19, Sulf1, Or6a2, OR4C6, Cstf2t, Gins3, Dnajc5, R3hdm2, Mboat4, Or4f15, Npy1r, Pes1, Chfr,
Mcoln2, Ddx27, Taar9, Gpat2, Ccdc88a, Slf2, Ttc14, Bhmt, Cfhr1, Plppr3, Ttk, OR1A2, Nemf, OR8K5, OR5K4, Dnph1, Mob1a, Mdm4, Cbfa2t2, Sos1, Cripto, Yif1b, Arhgef38, Cep97, Macc1,
Aadacl3, Pecam1, Odad3, Tas2r146-ps1, Prdm14, Ccdc150, CYP4F12, Cacng3, Mtfr2, Hapln2, Tyrp1, Clrn3, Tctn2, Ldhd, Hc, Or8d4, Tsks, Klhl24, OR51T1, Etv3l, Edrf1, Gzmb, Hebp1, Faim, Glb1,
Dclre1a, Zc3h3, Capn3, Fyttd1, Chchd1, Pnpla5, DNAH7, CST9L, Or4c12, Rhog, Nms, Uqcrc1, Glipr1l1, Prodh2, Dnmt3b, Maml3, CYP2A7, Tnrc6a, Crb1, Ros1, Acta2, Alkbh4, Dgkb, Oprm1, Actl7a,
Neil2, Rtl3, Otogl, Mak16, Tmem81, Msx2, Vit, Itprid2, Mcoln1, Secisbp2, Odad2, Actr5, LOC107987479, Prdm1, Lce1m, OR5T3, Dhtkd1, Tbcb, Oaz2, Or10g9, Pla1a, Spc24, H2ac21, Shld3, ZNF233,
Chmp1a, Cops8, Clrn1, Atp8b4, Tufm, Spag4, Nlrp12, Neil3, Rpl27, Hnrnpc, Tub, Mug2, Xcl1, Akt2, OR10AG1, Cdh15, Shprh, Nucb2, Ddx11, Gng10, Slc9a2, Ncbp1, Pex19, Ifit3, Ctdsp1,
OR7A17, Adck5, Farsa, Rrp1b, Fbxw20, Zfp30, Pabpc6, Or5v1, Tmprss7, A1cf, Mcl1, Slc29a1, Clstn1, Bpifa3, Smim34, Armcx5, Il22, Cxcr5, Frat1, Cdk5rap1, Kat6b, Atg2a, Xrcc4, CYP2J2, Plac8l1,
Rbis, Serpind1, Casd1, Dpp8, Erfe, Or5d3, Tmppe, Rab29, PGAM4, Or9a2, Sema3e, Dcun1d5, Scgb3a2, Zfp366, Wscd2, ZNF845, Mff, Oxgr1, Arpc1b, Nlrp9b, Arsj, Slitrk6, Brca2, Acbd5, Or8a1,
Arhgap30, Ubd, Tead2, Rabif, Nudt1, Prr32, Brip1, Slc24a4, OR11L1, Ffar4, Cntn6, Fanci, Bcl2a1a, Oxsm, Or4c3, Tmem50a, Cngb3, Or2w3, SLC35E2B, Mrm3, Slc25a26, Bcl2l14, Prorp, Susd6, Or52b2,
Smc6, Gm14569, Commd10, Syp, Cplane2, CCL23, Lrrtm3, Rad51ap2, Eqtn, Prpsap2, Yju2, Dnttip2, Gpnmb, Cnot6l, Cldn10, Cenpc1, Yap1, Ripor3, Cav3, Pakap, ZNF25, Phb2, Pofut3, Or8k1, Lmnb1,
Gnl3l, Dnajc30, Espl1, Cops2, OR7G1, H1f1, Ubox5, KRTAP4-5, Hacd2, Tmc1, Gng12, Sesn3, Pcdhga8, Slc38a9, Pxdn, RNASE7, Gimap4, OR5T2, Or10d3, Il11ra1, Flrt2, Recql, C1s1, Sh3bgrl, Antxrl,
Ifi35, Cldn7, Hsd17b14, Gap43, Marchf4, Adam2, Commd3, Cask, Krtap3-3, Cpsf6, Opn5, Eif4e3, Tmem182, Tacr3, Rttn, H2BW1, Shmt1, Zfp341, Ccdc57, DEFB105B, Fanca, Vwa3b, Copa, N4bp2, Zmat2,
Rad18, Slc39a12, Srek1ip1, Rock1, Snx19, Upk1b, Pcdhga5, Sult2a1, Pex26, Pcgf6, Fzr1, Kctd14, Ift74, Dzip1, Dhx32, ZNF121, Or56a3, Cln8, Selenot, Fmo4, Mgam2-ps, Or1n1, Naa35, Sertad1, Oprl1,
Rpl27a, Sec16b, Tll1, Klkb1, E2f7, Ms4a2, Rfx3, Chrm4, Pam16, Pcbd2, Ankrd6, Nr5a2, Taf1a, Leng8, Cttn, Tnfsf10, Slc27a4, Add3, Prdx5, Dynlt2b, Kif14, OR2L8, Artn, Syngap1, Ap1m1,
Bmp5, P2ry14, Ccdc39, Serpinb5, OR14A2, Lrrtm4, Nuf2, Fam107b, Lgi2, Rmdn2, Or52j3, C1qtnf7, Fam151b, Znhit3, CTAG1B, Or8u3, Rassf4, Poldip3, Fpr2, Grid2ip, Lpin2, Wdfy1, Fam117b, Ogfrl1, Tmem232,
Slc6a9, Tnks2, Rp9, Atad3a, Slc37a4, Ap1g2, MAGEC3, Rora, Oas1b, Zdhhc18, Myh15, Morn4, Gstk1, Tssk4, Tcim, Or8b12, Tmem131, Pkd1l3, Trim60, Pex14, Tm7sf3, Ccdc70, Abca6, OR4C45, Tmem92,
Myadm, Abcc2, Arhgef2, Nup133, Clec10a, Ndp, Rp1l1, Or52p1, Pogz, Sass6, Ldhc, Zfp511, Plpp3, Or5as1, Dnajc11, Mageb2, Ostc, Washc4, Sirpb1a, Pde7b, Ogfr, Fam177a, Gpr183, Anxa2, Armc12,
Atg3, Trim56, Ebag9, Atg4a, Ddi1, Lipt1, Pcdha4, Slc11a1, Xpnpep3, Fgl1, Or51q1, Plscr1, Jakmip3, Mphosph6, Ryk, Fam50b, Fchsd2, Pinx1, Nlrp14, Ubr3, Kpna3, Psmd14, Pcdha9, Gpx1, Ube2c,
Cd200r1, Armc2, Drd3, Lyst, Gje1, Nudt9, Rrp9, Trat1, Zdhhc14, Tbca, Abcd4, Or2k2, Dhrs7b, Utp25, Or13a1, Tspan3, Yipf1, CLDN34, Nek3, Tgds, Sirt1, VN1R4, OR5B2, Cstf3, Or6c2,
Aplnr, Ermard, Gk5, Csn1s1, Rbm4, Sfxn1, Tmem192, Ccdc172, Hoxc6, Nras, Pcdhga10, APOBEC3H, Slc25a19, Trim44, ZNF724, Cav1, Dhrs7, Tsacc, Ly9, Plxna2, Kcnk2, Lpar6, Alg13, Ambra1, Zc3h7a,
Fgf10, Or6y1, Ugt2a2, Gcnt1, Cfap157, Taf9, Cylc1, Strc, Arsg, Scn2a, Ypel3, Cdc6, Prkd2, Hdac2, Ugt3a2, Nck2, Zscan25, Crebzf, Ints15, Slc9a7, Eif4a3, Bpifa1, Daw1, Sumf1, Atad5,
Sf3a3, MBD3L5, Rnf7, Or1s2, ZNF444, MS4A4E, Sh2d1b1, Tmem167, Mrpl16, Kcns1, Pttg1, Zswim8, Cldnd1, Ctc1, Aadacl4, Kbtbd6, Cmc4, Or13g1, Traf3ip2, Ppil2, Mrps2, Pi4k2b, Wdr77, Nat8, Or5d14,
Akap9, Hmox1, Ldlr, Rlig1, Tfb2m, Zbtb16, Slc48a1, Hexa, Dpep2nb, Cks2, Or4a47, Ppp6r2, Ildr2, Zp3, Cfap126, Eci2, Acot1, Gdi2, Or1b1, Or2h1, Asprv1, Cd109, Pcdhga7, Prss21, Gadl1,
Pgghg, Usp53, Sae1, Prkcsh, DEFB113, Hikeshi, Dppa4, Ccndbp1, OR14C36, Fabp2, Ift80, Srrm2, Trim58, Rab1a, OR2T5, Zfp260, Tecrl, Ist1, Cd209b, Zfp212, Mief2, Wdcp, Slc22a13, Mmut, St13,
Rab18, Arhgef6, Tma16, Crisp2, Tmem220, Dmtf1, Coil, Myl6b, Nop58, Dnah14, Mrpl4, Srfbp1, Pdcl2, Or14j1, Efemp2, SERPINA1, Tax1bp1, Pcdhgb7, Abhd16a, Or4l1, Gpn1, Txnip, Psmd12, Muc15, Tmco2,
Cdh20, ERVFRD-1, Ca9, Atad1, SLC9C2, Pcdh20, Psmc6, Clec2d, Best3, Ly6g5c, Rad17, Vps36, Aen, Slc6a4, Hscb, Hltf, Btbd3, Pcgf3, Errfi1, Myo18a, Trim23, Adprm, Ccdc198, Sri, Cilp,
Gimap5, Atg4c, Il22ra2, Nom1, Rps6ka5, Zmynd15, Atp5mc2, Pot1a, Cldnd2, Pde4c, Hif1an, Srl, Polm, Tet1, Dusp21, Ccnb3, BUB1B-PAK6, Gfpt1, Dhx34, Klf17, Ptrh2, Slx9, Or4e1, Elovl5, Mrpl10,
Snx10, Rpl22l1, Lmtk3, Iho1, Nfia, Ptprq, Cnih4, Hrnr, Slc26a8, Or10s1, Abi2, Klrd1, Nek11, Wdr74, Mapre2, Chordc1, Kctd18, Sult1b1, Ccl27a, Ift88, Eif4enif1, LOC112694756, Tpst1, Dsg1a, Tmem177,
Arfgap1, Gbp4, Or6x1, Thra, Dact1, Bank1, Susd1, Mtmr9, Atp6ap1, Cox16, Or4k1, OR7E24, Sbno2, Mindy4b-ps, Mcm4, Drc8, Mta3, Dnah12, Chchd2, TAS2R10, Ephx4, Fam186a, TRIM6-TRIM34, Galnt11, Calhm3,
Gpt2, Get1, OR12D3, Anapc16, Phb1, Fbxo17, Ogn, Apof, Baz2b, Zfp638, Tbc1d31, Mettl8, Or9q2, Tmem270, Miga2, Gtpbp10, Cd24a, Adgrv1, SLC22A9, Inpp4a, Cnot11, Cox4i1, PPAN-P2RY11, Scg2, Rbm38,
Zfp628, Skida1, Or13d1, Pip4p2, Fgb, OR2T7, Sccpdh, Chia1, Tnfsf9, Nr1h4, Glmn, Pgap2, Lgals8, Aoc1, Zbp1, Ccdc184, Cox11, Marchf8, Mt3, Tmem219, H2bc13, TAS2R13, Xpot, ACSM2B, Hook2,
Cgrrf1, Tfec, Slc25a31, Tenm4, Rapgef2, Thoc5, Msr1, Dmd, Actl6b, Fmr1nb, Ldoc1, Tm4sf20, RASA4B, Serinc2, Rpf1, OR9H1, OR8G3, DYNLT2, Fbxo47, Akap11, Ddx3y, Kbtbd7, Mbd4, Cish, Tmem139,
Chchd4, Hdhd3, Ankrd34b, Kcnu1, Nudt2, Fcer2a, Tbc1d7, Lipi, Or6f1, Prrx1, Nek9, Lama1, Lpin3, Retsat, Phex, Clint1, Pctp, Pml, Or51i1, Trpv5, Tceanc, Cpsf4, OR10H2, Selenon, Creg1,
SULT1C4, Spag6, Rnase10, Samsn1, Stk31, Tdo2, Dync2li1, Arrdc3, Asb5, Tspyl4, Spring1, Sec24c, Phkg1, Zswim7, Gnat2, Ccdc200, Cep128, Or6k2, Gprasp3, Vsig2, Lrriq4, OR5L1, Klk1, Meox1, Elovl6,
Ncstn, Ginm1, Or2l13, Tbc1d19, Gpr87, Mab21l1, Trappc13, Slc6a5, Klk12, Mrpl44, Rbm47, Apool, KRTAP4-3, Pax5, Wdr24, Mlh3, Cxcl3, Trim52, Rrh, Ugt1a6a, Suz12, Uxs1, Cdc25c, Or6k6, Dppa3,
Gca, PNMA6F, Nsg2, Cuzd1, Lipk, Lrrc19, Skp1, Polr1a, C3ar1, Ddx19b, Polr2k, Dpp6, Epcip, Col5a2, Pcdhga9, Wdr62, Glo1, Or5a1, Fam234b, Fcer1a, Or5b3, Plcxd2, CEACAM21, Sppl2a, Pcdhb4,
SPIN2B, Fam240b, Rint1, Cmtm6, Znrf1, Msto1, Tbc1d9, Nsmaf, Musk, Camk4, Brdt, Ndufb8, Akt1s1, Atp13a4, Sun5, Eif4g1, Selplg, Mtbp, OR4X2, Abcc9, Cd300lf, Med23, Tars2, Pigk, Or5an1,
Zfyve27, Rab2a, Irf2bp1, Mmd2, Eps8, ATP5MGL, Azin2, Exd2, Mogat1, Ugt1a7c, Aspm, Iqcm, Mterf1a, Mgst2, Or2b6, Klb, Tigd2, Trmu, Pbk, Ttpal, Chaf1b, Wars2, Tesmin, Dennd4c, Lyrm4,
Cimip1, Or6c76, Plppr2, Rpgrip1, Srsf1, Suds3, Limd1, Msantd5, Epsti1, Pcdha1, Gtf3a, Mageb6-ps, Or5i1, Ccdc81, Mrpl13, Apcs, Rgs18, Phox2b, C1qtnf1, Atp6v0d2, Hdgf, Uba2, Uba1, Or6k3, OR10G2, Spam1,
Aars1, Styx, RHCE, Med15, Slc35a1, Akirin2, Pank2, Tes, Sat2, Cfap44, Aknad1, Zmym1, Ppm1h, Klrk1, Slc38a1, P4ha2, Hivep2, H2ab2, Rrad, Rpe65, Fgfr4, Zzef1, Crebrf, Naalad2, CT45A10,
Selenok, Cfap206, Itk, Rabl2, Apol7a, Or10ad1, Rcan1, Nubp2, Clrn2, HCAR3, Ppef1, Gdpd4, G6pc3, Rpl28, Lsm1, Cyb5b, Riox2, Amtn, Rps15, Rps5, Rnf20, Cmklr2, Rap2b, Cab39l, Abhd14b,
Ccdc73, Fpr1, Slc35f5, Ifi44l, Gsdmc, Crisp3, Coq4, Tmem71, Trmt1l, Sarm1, Runx2, Gne, Nhlrc2, Pde6c, Rarb, Ddi2, Plcd4, Commd2, Epor, Dnajc12, Hcfc2, Ptprh, Grin3b, Gp2, Plch1,
LOC102724652, Cxcr6, Slc15a5, Gmnn, ZNF345, Trmt5, Or2v2, Tcaim, Fabp1, Rab38, Mmp12, Or10x1, Percc1, Hmgxb4, Ints6l, Nsd3, Jkamp, Crls1, Mtmr14, Or6c6, Or4d10, Cpvl, Nxt2, Ccdc170, Adh7,
Cdon, Or52n2, HLA-DMB, Socs6, Fign, Zfyve1, Ccdc181, Lrr1, Fam227a, Proser3, Gpr34, SLCO6A1, Or6c75, ZNF475, Gid4, Aif1, Abhd10, SLC60A2, Atp6v1h, Dgkk, Ctnnd1, Apbb1ip, Cpa1, Rbm15, Slc12a9,
Samd9l, Fam227b, Stoml1, Grpel2, S100z, OR2AK2, Krtap4-1, SSX4B, Rpl29, Agbl2, Ifit1bl2, Bcl11b, OR7G2, Ppp1r10, Polr2d, Prkcg, Cpa4, Or6c70, Zc3hc1, Kash5, Mtrf1, Pax9, CES2, Lrrc46, St7l,
Awat1, Cnot2, Ripply3, Cox7b2, Dennd6a, CCL21, Kiss1, Or4s2, Or10a3, Svil, OR7D4, Dimt1, Cct3, Sgk3, Rbbp9, Kdm5d, Pdpn, Nfkbiz, Ly6l, Cenpp, TPD52L3, Trim43b, Ccng2, Clhc1, Emc2,
Pax1, Dach2, Gpld1, Tefm, Dcaf17, Gtpbp3, Mrpl54, Abt1, Mroh2a, Lcn8, Ercc2, Cyfip1, Tmed2, Cd28, Agtpbp1, Or10c1, Abcc5, Cntln, OR2A4, Taf4b, Nanos3, OR2A1, CLEC4C, Clic1, Mbip,
Cd1d1, Igsf8, Ripk2, Mastl, Zcchc12, LY6S, SERPINB3, Zfp775, Lamp5, Setdb2, Parp6, OR8H3, Hfe, GTF2IRD2B, KRTAP10-11, Or2a14, Ccdc66, Mrpl35, Dscam, Rpap2, Nans, Ptpn3, Zc4h2, Zcchc13, Rnaseh2c,
Ufd1, Orm2, Pcmtd1, Polr1b, Fcrla, Gp6, Gimap7, Pla2g4e, Marchf5, Bpnt1, Pecr, Pcdhgb2, Hesx1, Sdhc, Nutf2, Dnaaf6, Cdh23, Or5d18, SLFN12L, Ptger2, Eif1ax, Nt5c3, Cpa2, Sar1b, Ak4,
Aspn, Armcx4, Mcat, CYP4F2, Heatr3, Tsen2, Slc25a46, Ttf1, Slc34a2, Cd53, Rpsa, Snn, Dtd2, Pdpk1, Cep192, Hemk1, Ppwd1, Ccdc3, Fnbp4, Tfpi2, Tas2r139, Lrrc66, Or9g4, Spmip11, Cyb5d2,
Pdia6, Tbc1d20, Mkrn2, Gipc3, Mblac1, TP63, Pdzd9, Usp7, Stk11ip, Oasl2, Med24, Ccdc116, Lancl2, Adgrf4, Usp48, Krr1, Myot, Bub1, Rag2, Ucma, Gja8, Neb, Slco1c1, Gipr, Spata31g1,
Ccnt1, Taf1b, Arhgef12, Spcs2, Svopl, Erbin, Dynlrb1, Ibsp, Acot8, Saxo1, Or6n2, Ell2, Smg9, Hsd17b12, Rmc1, Slu7, Vps4b, Gprc6a, Cdc34, Ctse, Sox6, Lrp11, Prss2, Mustn1, Slc25a38,
Serpinb9, Nbr1, Or51b6, Cd36, Fyb2, Sphk1, Soat1, Nup42, Cnnm2, Samm50, Sytl2, Gimd1, Pcyt1a, Rexo1, Cfap107, Unc93b1, Hyal3, Spmip9, Smarca4, Spata31h1, Rdh16, Igip, Hspb6, Pcdhgb1, Alg1,
Slco2a1, Ano7, Nampt, Arid5b, Ubl5, Ppp4r3c1, Akr1e1, Drc12, Pgm1, Raet1e, Oip5, Plb1, Golt1a, Cntn5, Ska1, Kctd4, Hoxa9, Brcc3, Slc19a1, Ndst3, Enam, Tecpr1, TAS2R14, Mib1, Fndc7,
Ptprz1, Pard6g, Ces1g, Ccdc25, Ttc32, Or5ar1, Dnajc5g, Fsbp, Dnai2, Elmod3, Npvf, Rnase6, Ear3, Ctso, H1f3, Ccdc188, Taar2, Alkbh5, Kdm8, Tlr3, Med6, Pdss1, Spop, OR56B4, Or6c3,
Pdpr, Pkig, Paf1, Gprc5d, Tex13d, Cnot7, Akr1c6, Itgb6, Bag4, Cotl1, CKMT1B, Ermap, Pla2g12a, Catsperz, Yipf4, Rubcn, Lgi4, Rxfp1, KRTAP13-2, Themis, Itgav, Lrrd1, Epha7, Cnrip1, Ppil4,
Nup43, Sec22b, Alg12, Ift56, Slc25a18, Avl9, Rcbtb1, Csrp1, Mrps35, Lsm5, Mapk14, Ciao3, Alyref, Pou2f3, Agxt, Vhl, Ccnb1ip1, Or51l1, Rpl35, Bfar, Rrs1, Ascc1, Rsrc2, Cmc1, Ybey,
Or8b3, Gimap6, Dnah8, Lrch3, Hspg2, Smc5, Osbpl8, RNF103-CHMP3, Rbmxl1, Pdzd2, Asb9, Trpv2, Nanos2, OR5AC2, Or10a2, Abcb1b, Esr1, Or9k2, Tti2, Arl14ep, Knl1, Spon1, Cp, Polr1f, Epyc,
Serpinb8, H2ax, OR52E6, Efcab7, Or52n5, Klf4, Ptdss2, Tmc5, Qrfpr, Ndn, OR4A16, Cpsf3, Med29, Wdr20, Synrg, Zpld1, Sparcl1, Dido1, Dcp2, Prx, Pnisr, Bltp3b, Prkaa1, Slco4c1, Atp6v1b2,
Flg2, Nhlh2, Cacfd1, Ccdc117, Phf11, Nrdc, Senp2, Dipk1c, Magt1, Tekt1, OR8G5, Nrcam, Pno1, Drp2, Pcdhgb6, Ube3c, S100a9, Vsig1, Mrps18a, TAS2R40, Slc45a1, Cimap1a, Slc10a5, Bcl10, Il17d,
Or8d1, Jmjd1c, Ccn2, Or4p4, M1ap, Baat, Col3a1, Ifna7, Tcf15, DEFB107A, Znhit6, Uqcrb, Tnp1, Nme6, Miga1, Fgf13, Camsap3, Alpk3, Hus1, Irak1bp1, Mdh1b, Mcemp1, Galp, Ctss, Kti12,
LYZL2, Ocm, Mcm3ap, Tmem273, Phgdh, DEFB110, Ndufa9, OR4C46, Rai2, Ipmk, Stim2, Phf20, Exosc10, Mpc1l, Smim31, Srxn1, Ttc23, Psma2, Nfat5, Glrb, Ccdc14, Olig3, Mrpl55, Kctd1, Cenpq,
Hsd3b1, Svs3a, Dlc1, Ddb2, Ccdc34, Odf2l, Cdk10, Tex36, Insrr, Pde1a, Xkr6, Tafa1, Mettl5, Gask1b, Ercc3, Actrt3, Mmrn1, Ggt5, Rab33b, Cln6, Gbp6, OR5K2, Acad9, Pef1, Lrtm3,
ZNF384, Mat2b, Rbm7, Aqp4, Trp53rkb, Minpp1, Ptpra, Or52n4, Lgi3, Col1a2, Rgsl1, Ipo7, Rnf144b, Slc3a1, Med12, Or4n5, Ssr2, Dera, Colec12, Shcbp1, Apba3, Slc38a6, Creb3l3, Ccdc89, Ttll2,
ZNF892, Tslp, Catsperh, Pax4, Dync2i2, Asb13, Ccr8, Bbc3, OR5P3, Ldb2, Mgat4c, Coasy, Nnt, Mrpl50, Ankrd22, Or8d2, Heatr5a, Lmnb2, Pyroxd1, Tfeb, Hsd17b3, H2BC5, Bub1b, Pclaf, Plet1,
Mpeg1, Pan3, Ap4e1, Erh, Cox5a, Arhgap29, Rpl15, Sepsecs, Tmem94, Or10w1, Cyb5a, Mybphl, Cercam, Ccdc107, Heatr4, Asb7, Mmp27, Pik3c2g, Syngr1, Cda, Prl, Rgs21, Rec114, Abhd14a, Mttp,
OR13C8, C1d, Rab3gap2, Mgp, Atp8a2, Osr1, Abcg2, Trim7, Srpk2, Slc25a27, Col6a3, Or5m11, Cd83, Glipr1, Alg9, Tomm20l, Pcca, Fancl, Tent5d, Cnot6, Isca1, Mtif2, Rnft2, Pglyrp2, Larp7,
Gpr156, Or9i1, Mlkl, Exosc2, Pmel, Ddx18, Vpreb1a, Foxd1, Shisa5, Cep162, Ccr9, Bace1, Mbd3l1, Aldh3b2, Elp3, Sh3d19, Adra1a, Cnst, Or10g6, Zkscan4, Cox17, Or8k3, Slc16a6, Or5b12, Fancm,
Scpep1, Csnk2a2ip, Atg14, Kif24, Or1j4, Bbs1, Znf83, Magix, Kntc1, Tmem169, Mc3r, Mrps18b, Kcna4, OR4F29, HLA-DQB2, Ppm1b, Or5m9, Rftn2, Polr3e, Ciroz, TGIF2LY, Or6c1, Emb, Mrpl57, Map2k2,
REG1B, Tmem215, Ptcd1, Coro1a, Gng11, Map3k13, RBMY1D, Adamts17, Cwc25, BOD1L1, Mturn, Mdfic2, Marchf7, Zscan22, Dntt, Dph2, RBMXL3, Or4f17, Nsun5, Ggt6, Myo1e, Klhl6, VN1R5, Prr11, Pias3,
Pabpn1, Pcdha8, Caml, Akr1b10, Rnf103, Smim10l1, Pnldc1, Tlr1, Or10q1, Zcwpw2, Zscan12, Zfp207, Dysf, Ctxnd2, Pygl, OR5W2, Uchl3, Ovch2, Med21, Defa6, Hmgcr, SERPINA3, Gfap, Rimoc1, Dars2,
Eif3a, Sdhaf1, Hlf, Prrg4, Glg1, Pcdha10, Tspan33, Mtap, Ddah1, Kera, Acsbg2, Tpx2, Inhca, Lmf1, Fastkd5, Mad1l1, Ska3, Cog1, Eif4e, Rpap3, Aldh4a1, Accsl, Serinc1, SMIM10L2B, Pdhx,
Cdk18, Hopx, Inpp5k, Tspo, Dux, Smpd1, Zbtb10, Tgm3, Cryz, Dync2h1, Ska2, Havcr1, Rps9, Rab23, Tie1, Gen1, Ms4a7, Marcks, Or2a5, Capzb, Ung, Dad1, Or5al1, Vdac2, Nkap,
Anxa11, Tigit, Ubl4a, Csta1, Aurkaip1, Polk, Idh3a, Itgal, RIMBP3C, Rnps1, Ndufaf1, Tmem116, Pp2d1, Srarp, Klrc1, Hspe1, Il21, Wee2, Rcan2, Tm4sf19, Egr1, Opalin, Nudt11, Dmrt3, Scrn2,
Mims1, BOD1L2, Nuak1, Cnn1, Or3a1, Or9q1, Rpl23, Ccdc180, Serpinb6a, Pierce2, Mageb18, Pls3, Pex7, Or11h7, Bscl2, Tada2a, Vwa5b2, Wee1, Ndufb11, Ppfibp1, Rab44, Nobox, Spata18, Kcnh8, Saxo5,
Cylc2, Cnbd2, Isl2, Ccpg1, Cep135, Plekhf1, Bola1, Aanat, Pcdha2, Zfp422, Klhl31, Mmgt1, Eif3l, Dnm1l, Plscr4, Esm1, Vapb, Ms4a5, Scamp2, Primpol, Ankrd37, Il25, Emg1, Or5m3, Ido1,
Itgad, Slpi, Brms1l, Ndufs4, Gnrh1, Spink14, Capn6, Glipr1l2, CLEC18C, Grk2, Neurod2, Pcp4, Trim61, Or6c74, H2bc4, Myg1, Rexo5, Stx11, Upk3b, Acads, Sec24a, Epha3, C4bp, Or4k2, Irgm1,
Lrguk, Atp6v1e1, Pglyrp3, Dytn, Spink13, Dtwd2, Chit1, Slc29a4, Nkiras1, Trim10, Gnat3, Kif4-ps, Mars1, Anxa13, Tsc22d4, Cdca8, Igsf10, Insig2, Cubn, Lims2, Mettl16, Adgrf3, DEFB128, Pla2g2a, Pkd2l2,
Cyp27b1, Hspbap1, Tmem147, ZNF397, Arl5a, Plscr5, Wfdc11, Mfn1, Mgll, Ube2v2, Pcdha11, Wdr44, Tm4sf4, Anxa9, Csgalnact2, Mrpl1, Or52r1, Snrnp70, Il1rl2, Rhag, Mboat1, Tpte, Cdh19

Set: FOXJ3
